membrane protein complex
Caenorhabditis elegans, Gene Ontology annotations

Any protein complex that is part of a membrane.

Identifier: GO:0098796
Parent terms: is a protein-containing complex; part of membrane
Child terms with annotated genes: glycosylphosphatidylinositol-N-acetylglucosaminyltransferase (GPI-GnT) complex (2); ESCRT I complex (6); ESCRT II complex (3); ESCRT III complex (9); ER ubiquitin ligase complex (2); signal recognition particle receptor complex (1); signal peptidase complex (4); phosphatidylinositol 3-kinase complex (8); oligosaccharyltransferase complex (7); proton-transporting two-sector ATPase complex (43); membrane coat (36); AP-type membrane coat adaptor complex (16); HOPS complex (6); retromer complex (5); retromer, tubulation complex (1); retromer, cargo-selective complex (2); NADH dehydrogenase complex (42); SNARE complex (28); endoplasmic reticulum Sec complex (1); Sec62/Sec63 complex (1); SREBP-SCAP complex (1); proton-transporting two-sector ATPase complex, proton-transporting domain (12); proton-transporting two-sector ATPase complex, catalytic domain (9); VCP-NPL4-UFD1 AAA ATPase complex (5); Vps55/Vps68 complex (2); GPI-anchor transamidase complex (5); UDP-N-acetylglucosamine transferase complex (1); respiratory chain complex II (succinate dehydrogenase) (5); pore complex (9); PAS complex (1); translocon complex (3); clathrin complex (1); Nem1-Spo7 phosphatase complex (2); Ragulator complex (3); EMC complex (9); plasma membrane protein complex (144); outer mitochondrial membrane protein complex (8); inner mitochondrial membrane protein complex (34); nuclear membrane protein complex (3); transmembrane transporter complex (210)
Aspect: cellular component
Further genes annotated only to more specific terms: 480
Evidence codes: IEA electronic annotation

Genes annotated directly (3):
- cdc-48.1 (Transitional endoplasmic reticulum ATPase homolog 1): part of, IEA
- snx-1 (PX domain-containing protein): part of, IEA
- cdc-48.2 (Transitional endoplasmic reticulum ATPase homolog 2): part of, IEA
